Organism: Mus musculus
Source: RegNetwork

Targets (40):
- Ccna2 (cyclin A2)
- Ccnd1 (cyclin D1)
- Ccnd2 (cyclin D2)
- Ccnd3 (cyclin D3)
- Cdk1 (cyclin dependent kinase 1)
- Cdk2 (cyclin dependent kinase 2)
- Cdk4 (cyclin dependent kinase 4)
- Cdk6 (cyclin dependent kinase 6)
- Cdkn1a (cyclin dependent kinase inhibitor 1A)
- Cul1 (cullin 1)
- Dyrk1a (dual-specificity tyrosine phosphorylation regulated kinase 1a)
- E2f1 (E2F transcription factor 1)
- E2f4 (E2F transcription factor 4)
- E2f5 (E2F transcription factor 5)
- Ezh2 (enhancer of zeste 2 polycomb repressive complex 2 subunit)
- H3c10 (H3 clustered histone 10)
- H3c11 (H3 clustered histone 11)
- H3c7 (H3 clustered histone 7)
- H3c8 (H3 clustered histone 8)
- H3f3a (H3.3 histone A)
- Hdac1 (histone deacetylase 1)
- Kmt5b (lysine methyltransferase 5B)
- Kmt5c (lysine methyltransferase 5C)
- Lin37 (lin-37 DREAM MuvB core complex component)
- Lin54 (lin-54 DREAM MuvB core complex component)
- Lin9 (lin-9 DREAM MuvB core complex component)
- LOC640611
- Mybl2 (Myb proto-oncogene like 2)
- Ntn1 (netrin 1)
- Pcna (proliferating cell nuclear antigen)
- Poli (polymerase (DNA directed), iota)
- Rad50 (RAD50 double strand break repair protein)
- Rbbp4 (retinoblastoma binding protein 4, chromatin remodeling factor)
- Rbl1 (RB transcriptional corepressor like 1)
- Runx2 (runt related transcription factor 2)
- Skp2 (S-phase kinase-associated protein 2)
- Smad4 (SMAD family member 4)
- Tfdp1 (transcription factor Dp 1)
- Tfdp2 (transcription factor Dp 2)
- Top2a (topoisomerase (DNA) II alpha)

Regulator: Rbl2 (RB transcriptional corepressor like 2)
